Organism: Mus musculus
Source: Mouse Genome Informatics, Mammalian Phenotype annotations of single-gene genotypes

Genes whose perturbation gives this phenotype (5):
- Tbx3 (T-box 3): Tbx3<tm1Pa>/Tbx3<tm1Pa> PMID:12668638
- Lef1 (lymphoid enhancer binding factor 1): Lef1<tm1Rug>/Lef1<tm1Rug> PMID:7958926
- Lrp4 (low density lipoprotein receptor-related protein 4): Lrp4<mitt>/Lrp4<mitt> PMID:17119023; Lrp4<mte>/Lrp4<mte> PMID:17119023
- Gli3 (GLI-Kruppel family member GLI3): Gli3<Xt-J>/Gli3<Xt-J> PMID:16914490; Gli3<Xt-J>/Gli3<Xt-J> PMID:16720875
- Fgfr2 (fibroblast growth factor receptor 2): Fgfr2<tm1.1Dsn>/Fgfr2<tm1.1Dsn> PMID:11782400

Phenotype: abnormal mammary gland bud morphology
any structural anomaly of the morphologically distinct bulb of epithelial cells formed once each mammary placode expands and invaginates into the underlying mesenchyme; in mouse embryos at E12.5, each epithelial bud with its contiguous mesenchyme is elevated above the surrounding ectoderm as a knob or dome; at E13.5, the buds sink into the underlying dermal mesenchyme, and by E14.5 they can no longer be detected externally; in female mouse embryos, five pairs of anlagen or buds are formed along the mammary line between E12.5 and E14.5 by proliferation of basal epidermal cells; while further mammary development is temporarily arrested in females, androgen receptor activation in male embryos causes degeneration of the buds between E13.5 and E15.5; in female mice, further development is resumed at around E15.5 when each bud elongates to form a mammary cord (sprout), invading the underlying fat pad precursor
Identifier: MP:0013785
Synonyms: abnormal lactiferous gland bud morphology; abnormal mammary bud morphology; abnormal milk bud morphology
Parent terms: is a abnormal mammary gland embryonic development
